Organism: Homo sapiens
Source: CellMarker 2.0
Tissue: Central nervous system
Condition: normal

Marker genes (2):
- ALDH1L1 (aldehyde dehydrogenase 1 family member L1): experiment (PMID 30760929)
- S100B (S100 calcium binding protein B): experiment (PMID 31405387)

Cell type: Astrocyte, Central nervous system
Cell Ontology: CL:0000127
Papers: Spatial and temporal heterogeneity of mouse and human microglia at single-cell resolution. Nature 2019 (PMID 30760929) | The landscape of myeloid and astrocyte phenotypes in acute multiple sclerosis lesions. Acta neuropathologica communications 2019 (PMID 31405387)
